GOBP_ERYTHROCYTE_DEVELOPMENT
Mus musculus, MSigDB 2026.2.Mm, GO biological process

erythrocyte development

Exact source: GO:0048821

Members (54):
Hbq1b, Hbb-bs, G6pdx, Bpgm, Heatr3, Rac2, G6pd2, Rhag, Adgrf5, Slc25a40, Srf, Gm15915, Adgrf4, Zbtb7a, Bap1, Plek2, Pla2g10, Med1, Klf2, Hba-a1, Rhd, Jmjd6, Hemgn, Trim58, Smim1,
Slc11a2, Tmod3, Rac1, Gata1, Ank1, Dmtn, Bcl6, Lyar, Hbb-y, Hba-x, Diaph3, Arid4a, Slc4a1, Nemp1, Rps6, Sh2b3, Hdac6, L3mbtl3, Klf1, Cited2, Nckap1l, Maea, Tal1, Hbq1a, Abcb10,
Bloodlinc, Hbb-bh1, Sox6, Ercc2
